Set: myofibroblast
Species: Homo sapiens
Database: Harmonizome dataset GeneRIF Biological Term Annotations
Description: An atypical fibroblast combining the ultrastructural features of a fibroblast and a smooth muscle cell; it has a highly irregular nucleus, a large amount of rough endoplasmic reticulum, and a dense collection of myofilaments. (BRENDA Tissue and Enzyme Source Ontology, BTO_0001946)
Set type: biological term
Association: gene-biological term associations from literature-supported statements describing functions of genes
Measurement: association by literature curation

Genes (87):
- ACTA2 (actin alpha 2, smooth muscle)
- ACTG2 (actin gamma 2, smooth muscle)
- AKT1 (AKT serine/threonine kinase 1)
- ALMS1 (ALMS1 centrosome and basal body associated protein)
- BMP6 (bone morphogenetic protein 6)
- CCN2 (cellular communication network factor 2)
- CLIC4 (CLIC family member 4)
- COL1A1 (collagen type I alpha 1 chain)
- CREB1 (cAMP responsive element binding protein 1)
- CTF1 (cardiotrophin 1)
- CTNNB1 (catenin beta 1)
- DIAPH1 (diaphanous related formin 1)
- DIAPH3 (diaphanous related formin 3)
- EDN1 (endothelin 1)
- ETS2 (ETS proto-oncogene 2, transcription factor)
- FGF1 (fibroblast growth factor 1)
- FN1 (fibronectin 1)
- GSK3B (glycogen synthase kinase 3 beta)
- HGF (hepatocyte growth factor)
- HSP90AA1 (heat shock protein 90 alpha family class A member 1)
- IL1B (interleukin 1 beta)
- ILK (integrin linked kinase)
- ITGAV (integrin subunit alpha V)
- ITGB1 (integrin subunit beta 1)
- ITGB3 (integrin subunit beta 3)
- ITGB5 (integrin subunit beta 5)
- KCNN4 (potassium calcium-activated channel subfamily N member 4)
- LDHA (lactate dehydrogenase A)
- LGALS3 (galectin 3)
- LRP1 (LDL receptor related protein 1)
- MAPK14 (mitogen-activated protein kinase 14)
- MECP2 (methyl-CpG binding protein 2)
- MEF2B (myocyte enhancer factor 2B)
- MEOX2 (mesenchyme homeobox 2)
- MIR145 (microRNA 145)
- MIR146A (microRNA 146a)
- MIR21 (microRNA 21)
- MIR218-1 (microRNA 218-1)
- MIR424 (microRNA 424)
- MMP1 (matrix metallopeptidase 1)
- MMP2 (matrix metallopeptidase 2)
- MMP3 (matrix metallopeptidase 3)
- MMP7 (matrix metallopeptidase 7)
- MRTFA (myocardin related transcription factor A)
- MYC (MYC proto-oncogene, bHLH transcription factor)
- NES (nestin)
- NGFR (nerve growth factor receptor)
- NOX4 (NADPH oxidase 4)
- NREP (neuronal regeneration related protein)
- NRP1 (neuropilin 1)
- PALLD (palladin, cytoskeletal associated protein)
- PLAT (plasminogen activator, tissue type)
- PLAUR (plasminogen activator, urokinase receptor)
- PLG (plasminogen)
- POSTN (periostin)
- PPARG (peroxisome proliferator activated receptor gamma)
- PROC (protein C, inactivator of coagulation factors Va and VIIIa)
- PTK2 (protein tyrosine kinase 2)
- PURA (purine rich element binding protein A)
- PURB (purine rich element binding protein B)
- RHOA (ras homolog family member A)
- RLN2 (relaxin 2)
- SERPINE1 (serpin family E member 1)
- SFRP1 (secreted frizzled related protein 1)
- SKI (SKI proto-oncogene)
- SLC8A1 (solute carrier family 8 member A1)
- SMAD2 (SMAD family member 2)
- SMAD4 (SMAD family member 4)
- SMAD7 (SMAD family member 7)
- SMURF2 (SMAD specific E3 ubiquitin protein ligase 2)
- SNAI1 (snail family transcriptional repressor 1)
- SRF (serum response factor)
- TAGLN (transgelin)
- TGFB1 (transforming growth factor beta 1)
- TGFB1I1 (transforming growth factor beta 1 induced transcript 1)
- TGFBI (transforming growth factor beta induced)
- TLR1 (toll like receptor 1)
- TLR2 (toll like receptor 2)
- TLR9 (toll like receptor 9)
- TMTC3 (transmembrane O-mannosyltransferase targeting cadherins 3)
- TNF (tumor necrosis factor)
- TRPV1 (transient receptor potential cation channel subfamily V member 1)
- UNC119 (unc-119 lipid binding chaperone)
- VIM (vimentin)
- WT1 (WT1 transcription factor)
- XYLT1 (xylosyltransferase 1)
- ZEB1 (zinc finger E-box binding homeobox 1)
